Compound: WIN 51,708
Species: Homo sapiens
Database: Probes & Drugs

Targets (4):
- CHRM1 (cholinergic receptor muscarinic 1): allosteric modulator; biochemical pActivity 5.8
- CHRM2 (cholinergic receptor muscarinic 2): allosteric modulator; biochemical pActivity 5.9
- CHRM3 (cholinergic receptor muscarinic 3): allosteric modulator; biochemical pActivity 5.5
- CHRM4 (cholinergic receptor muscarinic 4): allosteric modulator; biochemical pActivity 6.2
